Organism: Homo sapiens
Source: Enrichr library PFOCR Pathways 2023
Set type: genes read from a pathway figure of a published paper
Resource: https://pfocr.wikipathways.org/

Genes (10):
- VCAN (versican)
- SAA1 (serum amyloid A1)
- CCL7 (C-C motif chemokine ligand 7)
- SAA2 (serum amyloid A2)
- TOP2A (DNA topoisomerase II alpha)
- CXCL13 (C-X-C motif chemokine ligand 13)
- TIMP1 (TIMP metallopeptidase inhibitor 1)
- CCL24 (C-C motif chemokine ligand 24)
- CP (ceruloplasmin)
- SELP (selectin P)

Gene set: PMC3931120 F7
Study: PMC3931120
